Organism: Caenorhabditis elegans
Source: WormEnrichr library Coexpression Predicted GO Biological Process 2018
Set type: genes predicted for the term from their co-expression with genes already linked to it

Genes (199):
AC3.5, acn-1, acox-1.2, acox-1.4, acox-1.6, act-1, act-5, acy-3, adt-2, agmo-1, alp-1, amt-4, apm-1, apy-1, asb-2, asg-2, atgp-1, bas-1, bed-3, bli-2, bli-3, blmp-1, bre-1, bus-24, bus-4,
bus-8, C05C8.7, C14B9.2, C14H10.3, C18B2.5, C37C3.2, C38H2.2, col-128, col-14, col-48, col-71, col-73, cpna-1, cpr-5, cpt-4, cpz-2, csq-1, ctsa-2, ctsa-3.1, daf-6, deb-1, dhcr-24, dhs-28, dnj-7, dpy-1,
dpy-11, dpy-13, dpy-18, dpy-2, dpy-3, dpy-31, dpy-4, dpy-5, dpy-7, dpy-8, dpyd-1, dre-1, eat-17, eef-1A.2, eff-1, egl-13, egl-15, elo-3, emb-9, eps-8, exc-7, F11E6.8, F26A10.2, F35H10.10, F36H9.5,
F43B10.1, F54D1.6, F56F10.1, famk-1, fozi-1, fut-8, gas-1, gcp-2.1, glf-1, gly-5, gon-1, got-1.2, grd-5, grh-1, gsnl-1, haf-4, haf-9, hlb-1, hyl-2, ile-2, inx-16, K02G10.5, kcc-1, kgb-1, let-2,
let-268, let-4, let-653, let-805, lev-11, lgc-21, lin-42, lon-3, lon-8, lrp-1, madf-5, mans-2, mboa-1, mca-2, meic-1, mig-6, mlc-1, mlt-10, mnr-1, moe-3, mrp-3, mup-2, mxl-3, myrf-1, nas-37,
nekl-3, nep-2, nhl-1, nhx-2, nhx-8, nhx-9, nid-1, nkb-3, osm-7, pat-12, pat-2, pat-4, pcp-1, pcp-2, pcp-3, pcp-4, pdi-2, pept-1, pfn-2, phy-2, ptr-1, ptr-18, ptr-4, qua-1, R07E3.1,
ram-2, rig-6, rol-6, sams-1, sdha-1, set-27, shn-1, slc-36.2, sma-5, smp-2, soc-2, spl-1, sqt-1, sqt-2, srf-3, strt-10, suro-1, T01D1.4, T04B8.5, T06A4.3, T12E12.6, T16G12.1, tag-123, tag-343, tdo-2,
tnt-2, trak-1, tsp-14, unc-27, unc-52, unc-54, unc-82, unc-83, vab-19, vglu-2, vha-12, vha-16, vha-20, wrt-1, wrt-4, Y16B4A.2, Y18H1A.9, Y32F6B.1, Y38F2AR.12, Y47G6A.19, ZC190.4, ZC434.9, zipt-13, zmp-2

Gene set: collagen and cuticulin-based cuticle development (GO:0040002)
